# peripheral nervous system axon ensheathment (GO:0032292)

Organism: Danio rerio
Source: FishEnrichr library GO Biological Process 2018
Set type: genes annotated to a Gene Ontology biological process

Genes (10):
adcy6b lama2 il7r chd7 pard3ab adgrg6 sox10 bace1 aldh1a2 adcy6a
